Organism: Homo sapiens
Source: ChEA3 tissue library, endocrine glands
Content: genes co-expressed with the factor in samples of this tissue

Co-expressed genes (300):
SLC22A31, LGALS3, MUC1, WARS1P1, CBLN1, DUSP6, S100A1, C1orf116, COL8A2, MXRA8, LPAR5, HEY2, AC234582.1, MPZL2, OR51E1, S100A4, NPC2, CEACAM6, DTX4, ELOCP20, GGT3P, INHBB, STING1, PDLIM4, EPHB3,
SLC25A47P1, SCX, NAB2, ETV4, RASD2, SEMA3F, EFHD2, GGTLC5P, CFI, HPN, UBE2QL1, S100A6, TCERG1L, GRB7, BHLHE41, EVPL, S100A13, RP11-302F12.1, FAM20A, ANXA1, VWA1, TCIM, ITGB4, PRR15, CLDN16,
IGFBP6, SPOCK2, ERFE, FUCA1, TMC6, LMO3, RXRG, FYN, TACSTD2, DAPL1, TMT1B, SLCO1C1, DHRS3, GGT1, TMEM243, IGSF8, VASN, DUSP5, SYTL1, CITED1, RSPO4, TMEM278, ICAM5, PPL, PRDM1,
IGHV3OR16-13, AC136616.2, AGR2, CYBA, PROS1, TNFSF13, ICAM1, OR4D10, MST1R, CTSH, TMPRSS6, S100A5, DAPK2, ST3GAL5, TIMM8AP1, KCNN4, ECRG4, SSH3, TPT1, BNIP3P15, SPRY1, GGT8P, RARG, SNX22, GGCT,
SLPI, ARHGEF2, SERPINA1, CRIP2, RPS4X, RAB27A, LTBP3, COXFA4L2, HNRNPUL2, EPS8L1, B3GNT3, SYNDIG1L, GJB3, CHST2, HCN4, PTK2B, IGHV3-15, RAB25, AQP1, GGT2P, RP11-726G23.11, RP11-216L13.16, TIMP1, C19orf33, GABRB2,
RP4-809F18.1, ACVR1, GLT1D1, PLEKHA4, BHLHE40, APOL1, CX3CL1, HOPX, APLNR, F11R, C1QTNF5, KLF5, OR13A1, ANKRD65, TGFA, INPP5K, OLFML2A, KRT18, NHERF2, SLC27A6, CRYGN, CXCL14, RP5-831C21.1, PPDPF, IVL,
DDAH2, CNKSR1, COX4I2, PPP1R7, NOD1, KRTAP5-10, PLXNB1, CDH3, CLDN3, PDE9A, LCN12, RNF224, KCNK5, SDC4, VSIG2, RAMP2, TPPP3, SAP25, ALOX15B, ALS2CL, TDRD10, DLX3, UNC5CL, SAT1, ZNF319,
HGSNAT, THEM7P, KLK7, UACA, TMEM98, MARCKSL1, RAPGEF3, PKP4, HLA-DMB, CRTC1, TSTD1, MYO1G, EFHD1, PLAAT3, TSPAN4, TRAV27, CXCL17, NKX2-1, WFDC2, PSD2, ORMDL3, FOXP4, DUOXA1, FAM43A, MAL,
CLDN1, TSC22D1, GRID1, ISLR, LAD1, WDR86, RALY, RASGRF1, LSR, KLHDC8A, PGAP3, PPEF1, SNX1, PSMC1P5, B3GAT1, APLP2, PDE5A, REN, ERP27, RPL12, CLU, THEM5, RPL24, BDH2, GALNT12,
OBP2B, MGAT3, AC072052.7, CDC25B, CHI3L2, PERP, CDC42BPG, ARRDC2, CYSLTR2, AC012314.1, AC012314.2, AC012314.3, AC012314.4, AC012314.5, AC012314.6, OR7E28P, ELMO3, CDC42EP5, LTBP4, CLDN7, ADAM15, DOCK6, MSN, SFTPB, PALM,
AIP, CCR3, CCL13, SLC30A2, SSBP4, CAMK2N1, DOK7, TMCC3, TMC4, CHI3L1, CACNB1, SHROOM4, EHBP1L1, ZHX2, KIF22, HIGD1B, PTK7, HLA-DQB1, TBC1D2, ITGB7, KRT19, VGLL1, RHPN1, PTP4A3, AP1M2,
PRSS23, LRP5L, FHOD1, CTSE, DPRXP2, ASPNAT, CTSS, GJA4, TRIM22, EFEMP2, TRDC, MFSD6L, PER1, AGER, SUSD2, ABHD17C, LEMD1, SCEL, UNC93B1, PABPC1L, RNF183, MRC2, CRLF1, UCP2, CD164L2

Transcription factor: FOXQ1 (forkhead box Q1)
